Set: PMC4069269 F1
Species: Homo sapiens
Database: Enrichr library PFOCR Pathways 2023
Study: PMC4069269
Set type: genes read from a pathway figure of a published paper
Resource: https://pfocr.wikipathways.org/

Genes (9):
GATA4, IL18BP, IL37, IRF1, MYD88, NLRP3, PTEN, SIGIRR, TRAF6
